presynaptic endosome
Homo sapiens, SynGO

GO term: GO:0098830

Annotated genes (5):
- VAC14 (VAC14 component of PIKFYVE complex): PMID 22842785 (cultneuron, confocal, knockout, antibody)
- CTSD (cathepsin D): PMID 31340140 (intacttissue, cultneuron, em, hires, confocal, antibody)
- SNX4 (sorting nexin 4): PMID 33106523 (cultneuron, em, confocal, wb, generic, rnai, antibody)
- SNX16 (sorting nexin 16): PMID 21464232 (intacttissue, em, confocal, antibody)
- AP3D1 (adaptor related protein complex 3 subunit delta 1): PMID 19144828 (cultneuron, wffluo, antibody)
